GO term: cytoskeletal regulatory protein binding
Species: Mus musculus
Database: Gene Ontology annotations
Description: Binding to a protein involved in modulating the reorganization of the cytoskeleton.
Identifier: GO:0005519
Parent terms: is a cytoskeletal protein binding
Aspect: molecular function
Evidence codes: IPI physical interaction; ISO sequence orthology; TAS traceable author statement

Genes annotated directly (4):
- Actn1 (actinin, alpha 1): enables, ISO
- Krt17 (keratin 17): enables, IPI with Krt6a PMID:41043210
- Map2 (microtubule-associated protein 2): enables, TAS PMID:11581286
- Map1b (microtubule-associated protein 1B): enables, TAS PMID:11581286
